Charcot-Marie-Tooth Disease, Dominant Intermediate 1
Rattus norvegicus, Rat Genome Database disease ontology annotations

Identifier: DOID:9008014
Parent terms: is a Charcot-Marie-Tooth disease intermediate type
Evidence codes: ISO sequence orthology

Genes annotated directly (1):
- Dnm2 (dynamin 2): ISO from ClinVar PMID:16227997
